Organism: Danio rerio
Source: Gene Ontology annotations
Aspect: cellular component
Evidence codes: IBA biological aspect of ancestor; IEA electronic annotation

Genes annotated directly (2):
- rfc2: part of, IBA
- rfc1: part of, IEA

GO term: DNA replication factor C complex
A complex that loads the DNA polymerase processivity factor proliferating cell nuclear antigen (PCNA) onto DNA, thereby permitting processive DNA synthesis catalyzed by DNA polymerase. In eukaryotes the complex consists of five polypeptides.
Identifier: GO:0005663
Synonyms: activator 1 complex; RFC complex
Parent terms: is a protein-containing complex; part of replication fork
